KCNIP4-IT1
Homo sapiens, Enrichr library lncHUB lncRNA Co-Expression

Set type: genes whose expression correlates most with the named gene across public RNA-seq samples
Resource: https://amp.pharm.mssm.edu/lnchub/

Genes (100):
TAS2R4, UBN2, KMT2C, ALMS1, SPAG17, ANKAR, DNAH12, TAS2R19, ELOA3DP, TAS2R31, USP45, FAM227A, ZNF678, DNAH6, ZNF283, KIAA0825, SPEF2, ZNF91, POU5F2, ANKRD30A, ERBB4, DNAH7, ZNF493, PHC3, OR1L6,
ANKRD36, MUC19, ELOA3BP, HAPSTR1, TMEM232, SHPRH, PGR, CCDC144A, TVP23C, EFCAB6, GREB1L, TAS2R3, SPATA12, MBD5, CCDC30, IQCJ, ZBTB20, MAK, BRWD1, KIF27, STH, ZNF518A, OR14K1, ZNF587B, ANAPC4,
SREK1, TAS2R13, CCDC7, TAS2R30, ELOA3P, CPLANE1, NEK10, ZBTB37, DYNC2H1, RC3H1, TEX50, OR6F1, DGKH, SPICE1, ZNF546, OR1L4, PRSS37, RFX3, ADGB, SPATA31G1, INTU, DCDC1, ELOA2, WDR74, C6orf163,
SPRY3, OR14A2, NOTCH2NLA, WDPCP, MON2, TAS2R50, SLC9C1, DNAH14, ZNF124, SPATA6L, ZNF814, TYW5, ZNF460, PBOV1, ANKRD26, OR13G1, ULK4, CFAP47, LRRIQ1, ZBED6, GNRHR, CFAP54, ADAM20, FRMPD2, CLHC1
